positive regulation of protein localization to nucleus (GO:1900182)
Homo sapiens, miEAA, GO Annotations indirect mature

microRNAs (767):
hsa-miR-30c-1-3p, hsa-miR-548ap-5p, hsa-miR-5585-5p, hsa-miR-514a-5p, hsa-miR-506-3p, hsa-miR-6128, hsa-miR-23b-3p, hsa-miR-383-3p, hsa-miR-149-3p, hsa-miR-6873-3p, hsa-miR-217-5p, hsa-miR-30c-5p, hsa-miR-6895-3p, hsa-miR-1343-5p, hsa-miR-4670-3p, hsa-miR-4723-3p, hsa-miR-6838-5p, hsa-miR-425-3p, hsa-miR-8063, hsa-miR-4748, hsa-miR-378i, hsa-miR-542-3p, hsa-miR-135b-3p, hsa-miR-6736-3p, hsa-miR-3919,
hsa-miR-654-3p, hsa-miR-4756-3p, hsa-miR-218-5p, hsa-miR-2392, hsa-miR-3191-5p, hsa-miR-4684-5p, hsa-miR-877-5p, hsa-miR-4742-3p, hsa-miR-4639-5p, hsa-miR-4667-3p, hsa-miR-532-3p, hsa-miR-942-3p, hsa-miR-3622b-5p, hsa-miR-4689, hsa-miR-1255b-5p, hsa-miR-3913-5p, hsa-miR-4281, hsa-miR-6511a-3p, hsa-miR-1324, hsa-miR-3183, hsa-miR-6836-5p, hsa-miR-1251-3p, hsa-let-7a-5p, hsa-miR-1295b-3p, hsa-miR-9-5p,
hsa-miR-340-5p, hsa-miR-6883-5p, hsa-miR-6773-3p, hsa-miR-17-3p, hsa-miR-4729, hsa-miR-4695-5p, hsa-miR-5193, hsa-miR-21-5p, hsa-miR-6765-5p, hsa-miR-15a-5p, hsa-miR-6844, hsa-miR-30c-2-3p, hsa-miR-3689a-3p, hsa-miR-6785-5p, hsa-miR-301a-3p, hsa-miR-3179, hsa-miR-5681b, hsa-miR-4638-3p, hsa-miR-4265, hsa-miR-5586-3p, hsa-miR-216a-3p, hsa-miR-10a-3p, hsa-miR-4468, hsa-miR-378g, hsa-miR-4650-5p,
hsa-miR-2278, hsa-miR-548d-5p, hsa-miR-181c-3p, hsa-miR-3664-5p, hsa-miR-4750-3p, hsa-miR-449b-5p, hsa-miR-6871-3p, hsa-miR-450a-1-3p, hsa-miR-608, hsa-miR-184, hsa-let-7c-5p, hsa-miR-124-3p, hsa-miR-5697, hsa-miR-20a-5p, hsa-miR-6727-3p, hsa-miR-874-3p, hsa-miR-873-5p, hsa-miR-6733-3p, hsa-miR-5100, hsa-miR-1277-5p, hsa-miR-7851-3p, hsa-miR-99a-5p, hsa-miR-19a-3p, hsa-miR-195-5p, hsa-miR-4524b-3p,
hsa-miR-27a-5p, hsa-miR-449c-5p, hsa-miR-4286, hsa-miR-548ay-5p, hsa-miR-133a-3p, hsa-miR-590-5p, hsa-miR-410-3p, hsa-miR-548a-5p, hsa-miR-6845-3p, hsa-miR-637, hsa-miR-3180-5p, hsa-miR-1273h-5p, hsa-miR-1298-5p, hsa-miR-3922-5p, hsa-miR-200b-3p, hsa-miR-3685, hsa-miR-1299, hsa-miR-206, hsa-miR-365b-3p, hsa-miR-190a-3p, hsa-miR-4651, hsa-miR-363-5p, hsa-miR-935, hsa-miR-597-3p, hsa-miR-6856-3p,
hsa-miR-3665, hsa-miR-4670-5p, hsa-miR-548ay-3p, hsa-miR-429, hsa-miR-4649-3p, hsa-miR-630, hsa-miR-324-5p, hsa-miR-6764-3p, hsa-miR-26a-5p, hsa-miR-143-5p, hsa-miR-4328, hsa-miR-651-5p, hsa-miR-7111-3p, hsa-miR-4639-3p, hsa-miR-3920, hsa-miR-301b-5p, hsa-let-7f-5p, hsa-miR-1260b, hsa-miR-223-3p, hsa-miR-4784, hsa-miR-4673, hsa-miR-1305, hsa-miR-4711-3p, hsa-miR-6747-3p, hsa-miR-6768-3p,
hsa-miR-543, hsa-miR-4757-3p, hsa-miR-6809-3p, hsa-miR-508-5p, hsa-miR-510-5p, hsa-miR-874-5p, hsa-miR-4713-3p, hsa-miR-125b-5p, hsa-miR-3978, hsa-miR-5008-5p, hsa-miR-1224-3p, hsa-miR-6870-5p, hsa-miR-133a-5p, hsa-miR-34b-3p, hsa-let-7e-5p, hsa-miR-2467-3p, hsa-miR-892b, hsa-miR-4280, hsa-miR-510-3p, hsa-miR-32-5p, hsa-miR-4295, hsa-miR-890, hsa-miR-3190-5p, hsa-miR-382-3p, hsa-miR-29b-1-5p,
hsa-miR-5011-5p, hsa-miR-373-5p, hsa-miR-126-5p, hsa-miR-3159, hsa-miR-513c-3p, hsa-miR-5688, hsa-miR-4732-3p, hsa-miR-6840-3p, hsa-miR-520b-3p, hsa-miR-6799-5p, hsa-miR-186-3p, hsa-miR-6132, hsa-miR-5692b, hsa-miR-449a, hsa-miR-1288-5p, hsa-miR-509-3p, hsa-miR-105-5p, hsa-miR-548ap-3p, hsa-miR-92a-1-5p, hsa-miR-3910, hsa-miR-138-2-3p, hsa-miR-7847-3p, hsa-miR-3143, hsa-miR-215-3p, hsa-miR-4714-5p,
hsa-miR-891b, hsa-miR-7111-5p, hsa-miR-539-3p, hsa-miR-3192-5p, hsa-miR-6771-3p, hsa-miR-1207-5p, hsa-miR-6744-3p, hsa-miR-4747-3p, hsa-miR-495-3p, hsa-miR-1233-5p, hsa-miR-155-3p, hsa-miR-200b-5p, hsa-miR-6812-3p, hsa-miR-548c-5p, hsa-miR-3135b, hsa-miR-192-3p, hsa-miR-454-3p, hsa-miR-3622b-3p, hsa-miR-6807-3p, hsa-miR-325, hsa-miR-129-5p, hsa-miR-887-5p, hsa-miR-7157-5p, hsa-miR-203a-3p, hsa-miR-2681-5p,
hsa-miR-3617-5p, hsa-miR-494-3p, hsa-miR-17-5p, hsa-miR-6783-3p, hsa-miR-424-3p, hsa-miR-6771-5p, hsa-miR-4705, hsa-miR-4322, hsa-miR-30b-5p, hsa-miR-6858-5p, hsa-miR-378a-3p, hsa-miR-6754-5p, hsa-miR-6893-5p, hsa-miR-197-3p, hsa-miR-106b-5p, hsa-miR-488-5p, hsa-miR-6830-3p, hsa-miR-181c-5p, hsa-miR-940, hsa-miR-6821-3p, hsa-miR-6842-5p, hsa-miR-4747-5p, hsa-miR-141-3p, hsa-miR-4264, hsa-miR-4500,
hsa-miR-148b-3p, hsa-miR-183-5p, hsa-miR-6736-5p, hsa-miR-103a-3p, hsa-miR-4437, hsa-miR-6507-5p, hsa-miR-6729-3p, hsa-miR-374b-5p, hsa-miR-556-3p, hsa-miR-6823-3p, hsa-miR-26b-5p, hsa-let-7g-5p, hsa-miR-4268, hsa-miR-496, hsa-miR-4525, hsa-miR-219a-1-3p, hsa-miR-7977, hsa-miR-1247-3p, hsa-miR-3189-5p, hsa-miR-6884-5p, hsa-miR-6806-5p, hsa-miR-34b-5p, hsa-miR-5006-3p, hsa-miR-4701-3p, hsa-miR-6891-5p,
hsa-miR-766-3p, hsa-miR-210-3p, hsa-miR-491-5p, hsa-miR-3689b-3p, hsa-miR-455-3p, hsa-miR-302d-5p, hsa-miR-29b-3p, hsa-miR-6749-3p, hsa-miR-548l, hsa-miR-4517, hsa-miR-302b-5p, hsa-miR-5680, hsa-miR-3691-3p, hsa-miR-6876-5p, hsa-miR-4795-5p, hsa-miR-4768-5p, hsa-miR-6511b-3p, hsa-miR-663a, hsa-miR-3125, hsa-miR-6779-5p, hsa-miR-6808-5p, hsa-miR-939-5p, hsa-miR-766-5p, hsa-miR-744-5p, hsa-miR-3655,
hsa-miR-622, hsa-miR-1275, hsa-miR-185-5p, hsa-miR-3122, hsa-miR-3686, hsa-miR-485-3p, hsa-miR-22-3p, hsa-miR-378c, hsa-miR-26a-1-3p, hsa-miR-6742-3p, hsa-miR-4642, hsa-miR-10b-5p, hsa-miR-138-5p, hsa-miR-3652, hsa-miR-4684-3p, hsa-miR-365a-3p, hsa-miR-369-3p, hsa-miR-2682-5p, hsa-miR-4645-5p, hsa-miR-628-3p, hsa-miR-1260a, hsa-miR-338-5p, hsa-miR-192-5p, hsa-miR-6811-5p, hsa-miR-623,
hsa-miR-4797-3p, hsa-miR-4722-5p, hsa-miR-31-5p, hsa-miR-3689c, hsa-miR-3156-3p, hsa-miR-5093, hsa-miR-3929, hsa-miR-3169, hsa-miR-548o-5p, hsa-miR-34c-5p, hsa-miR-5189-3p, hsa-miR-30b-3p, hsa-miR-4306, hsa-miR-4765, hsa-miR-6847-5p, hsa-miR-4728-5p, hsa-miR-511-5p, hsa-miR-3158-5p, hsa-miR-6809-5p, hsa-miR-1205, hsa-miR-519c-3p, hsa-miR-215-5p, hsa-miR-324-3p, hsa-miR-5695, hsa-miR-656-3p,
hsa-miR-4758-3p, hsa-miR-30d-5p, hsa-miR-636, hsa-miR-505-5p, hsa-miR-7106-5p, hsa-miR-4715-5p, hsa-miR-3177-5p, hsa-miR-432-5p, hsa-miR-548w, hsa-miR-6783-5p, hsa-miR-7-5p, hsa-miR-5010-5p, hsa-miR-3928-3p, hsa-miR-5047, hsa-miR-6769b-3p, hsa-miR-1910-3p, hsa-miR-4793-3p, hsa-miR-6509-3p, hsa-miR-130a-5p, hsa-miR-8079, hsa-miR-6501-3p, hsa-miR-185-3p, hsa-miR-657, hsa-miR-5698, hsa-miR-6070,
hsa-miR-574-3p, hsa-miR-3150a-3p, hsa-miR-509-3-5p, hsa-miR-4282, hsa-miR-4635, hsa-miR-6510-5p, hsa-miR-4279, hsa-miR-200c-3p, hsa-miR-326, hsa-miR-193b-3p, hsa-miR-1470, hsa-miR-520g-3p, hsa-miR-33a-3p, hsa-miR-624-5p, hsa-miR-216b-3p, hsa-miR-6513-5p, hsa-miR-548av-5p, hsa-miR-1252-3p, hsa-miR-1-3p, hsa-miR-548b-5p, hsa-miR-2117, hsa-miR-423-3p, hsa-miR-8062, hsa-miR-8054, hsa-miR-451a,
hsa-miR-5009-3p, hsa-miR-5582-5p, hsa-miR-25-5p, hsa-miR-126-3p, hsa-miR-130a-3p, hsa-miR-377-5p, hsa-miR-3197, hsa-miR-8083, hsa-miR-6778-3p, hsa-miR-6769a-3p, hsa-miR-378e, hsa-miR-181d-5p, hsa-miR-1229-3p, hsa-miR-6787-3p, hsa-miR-3120-3p, hsa-miR-3674, hsa-miR-665, hsa-miR-497-5p, hsa-miR-4310, hsa-miR-378b, hsa-miR-4755-5p, hsa-miR-4717-5p, hsa-miR-3613-3p, hsa-miR-302a-3p, hsa-miR-6824-3p,
hsa-miR-378h, hsa-miR-4438, hsa-miR-4476, hsa-miR-4418, hsa-miR-204-5p, hsa-miR-1257, hsa-miR-4641, hsa-miR-6131, hsa-miR-301a-5p, hsa-miR-4719, hsa-miR-378d, hsa-miR-6873-5p, hsa-miR-4725-3p, hsa-miR-374a-5p, hsa-miR-320a-3p, hsa-miR-599, hsa-miR-4768-3p, hsa-miR-130b-5p, hsa-miR-100-5p, hsa-miR-6780a-5p, hsa-miR-6746-5p, hsa-miR-6825-5p, hsa-miR-4763-3p, hsa-miR-4728-3p, hsa-miR-6511a-5p,
hsa-miR-548as-5p, hsa-miR-6862-3p, hsa-miR-34a-5p, hsa-miR-548at-3p, hsa-miR-30a-5p, hsa-miR-199a-5p, hsa-miR-19b-3p, hsa-miR-1271-5p, hsa-miR-29a-5p, hsa-miR-346, hsa-miR-6815-3p, hsa-miR-16-5p, hsa-miR-6807-5p, hsa-miR-1178-3p, hsa-miR-5692c, hsa-miR-6784-3p, hsa-miR-378f, hsa-miR-548k, hsa-miR-4797-5p, hsa-miR-6512-5p, hsa-miR-10b-3p, hsa-miR-4478, hsa-miR-4733-5p, hsa-miR-92a-3p, hsa-let-7i-5p,
hsa-miR-769-5p, hsa-miR-3973, hsa-miR-4745-5p, hsa-miR-3121-3p, hsa-miR-571, hsa-miR-142-3p, hsa-miR-548p, hsa-miR-125a-5p, hsa-miR-9500, hsa-miR-4757-5p, hsa-miR-539-5p, hsa-miR-1909-3p, hsa-miR-3161, hsa-miR-548am-5p, hsa-miR-6081, hsa-miR-3166, hsa-miR-3916, hsa-miR-296-5p, hsa-miR-891a-3p, hsa-let-7b-5p, hsa-miR-548aq-5p, hsa-miR-361-5p, hsa-miR-4458, hsa-miR-1827, hsa-miR-146a-5p,
hsa-miR-7160-5p, hsa-miR-23c, hsa-miR-4722-3p, hsa-miR-1321, hsa-miR-519b-3p, hsa-miR-548ak, hsa-miR-342-3p, hsa-miR-3616-3p, hsa-miR-662, hsa-miR-6763-5p, hsa-miR-6499-3p, hsa-miR-942-5p, hsa-miR-96-5p, hsa-miR-1227-3p, hsa-miR-562, hsa-miR-23a-3p, hsa-miR-5682, hsa-miR-4257, hsa-miR-152-5p, hsa-miR-802, hsa-miR-644a, hsa-miR-548i, hsa-miR-3664-3p, hsa-miR-3148, hsa-miR-422a,
hsa-miR-15b-5p, hsa-miR-1262, hsa-miR-182-5p, hsa-miR-4430, hsa-miR-625-5p, hsa-miR-182-3p, hsa-miR-1255a, hsa-miR-29c-3p, hsa-miR-520h, hsa-miR-20b-5p, hsa-miR-526b-3p, hsa-miR-6732-5p, hsa-miR-5197-5p, hsa-miR-6879-3p, hsa-miR-4725-5p, hsa-miR-8485, hsa-miR-421, hsa-miR-202-3p, hsa-miR-4266, hsa-miR-106a-5p, hsa-miR-3689d, hsa-miR-7113-5p, hsa-miR-6788-5p, hsa-miR-6088, hsa-miR-505-3p,
hsa-miR-155-5p, hsa-miR-5196-5p, hsa-miR-590-3p, hsa-miR-6818-3p, hsa-miR-143-3p, hsa-miR-6511b-5p, hsa-miR-6817-3p, hsa-miR-32-3p, hsa-miR-24-3p, hsa-miR-4284, hsa-miR-6500-3p, hsa-miR-601, hsa-miR-4533, hsa-miR-518c-5p, hsa-miR-4653-3p, hsa-miR-1322, hsa-miR-1468-3p, hsa-miR-130b-3p, hsa-miR-625-3p, hsa-miR-330-5p, hsa-miR-501-5p, hsa-miR-136-5p, hsa-miR-6833-3p, hsa-miR-5195-3p, hsa-miR-6866-3p,
hsa-miR-1343-3p, hsa-miR-4296, hsa-miR-875-3p, hsa-miR-6124, hsa-miR-301b-3p, hsa-miR-211-5p, hsa-miR-2053, hsa-miR-144-3p, hsa-miR-4759, hsa-miR-4449, hsa-miR-222-3p, hsa-miR-1251-5p, hsa-miR-3614-5p, hsa-miR-6730-5p, hsa-miR-409-3p, hsa-miR-181a-2-3p, hsa-miR-181a-5p, hsa-miR-4790-3p, hsa-miR-4435, hsa-miR-4756-5p, hsa-miR-4481, hsa-miR-6086, hsa-miR-4795-3p, hsa-miR-193a-3p, hsa-miR-6894-5p,
hsa-miR-5699-5p, hsa-miR-18a-5p, hsa-miR-335-5p, hsa-miR-607, hsa-miR-1825, hsa-miR-924, hsa-miR-6507-3p, hsa-miR-3666, hsa-miR-3915, hsa-miR-548au-3p, hsa-miR-4256, hsa-miR-302c-5p, hsa-miR-4271, hsa-miR-504-3p, hsa-miR-6722-3p, hsa-miR-4739, hsa-miR-375-3p, hsa-miR-93-5p, hsa-miR-4753-3p, hsa-miR-2114-3p, hsa-miR-424-5p, hsa-miR-92a-2-5p, hsa-miR-4674, hsa-miR-939-3p, hsa-miR-4700-3p,
hsa-miR-92b-3p, hsa-miR-7162-3p, hsa-miR-181b-5p, hsa-miR-3202, hsa-miR-4455, hsa-miR-4723-5p, hsa-miR-4779, hsa-miR-4474-3p, hsa-miR-1972, hsa-miR-4252, hsa-miR-1306-5p, hsa-miR-6516-5p, hsa-miR-4665-5p, hsa-miR-122-5p, hsa-miR-548as-3p, hsa-miR-1301-3p, hsa-miR-98-5p, hsa-miR-4698, hsa-miR-513a-3p, hsa-miR-4738-5p, hsa-miR-140-3p, hsa-miR-4299, hsa-miR-3605-5p, hsa-miR-205-3p, hsa-miR-4740-3p,
hsa-miR-3175, hsa-miR-199b-5p, hsa-miR-200a-3p, hsa-miR-6721-5p, hsa-miR-1976, hsa-miR-6079, hsa-miR-1245a, hsa-miR-548ab, hsa-miR-7110-5p, hsa-miR-7159-5p, hsa-miR-6780b-5p, hsa-miR-708-5p, hsa-miR-384, hsa-miR-3688-5p, hsa-miR-484, hsa-miR-373-3p, hsa-miR-559, hsa-miR-4770, hsa-miR-519d-3p, hsa-miR-6832-3p, hsa-miR-3912-5p, hsa-miR-221-3p, hsa-miR-548h-5p, hsa-miR-29a-3p, hsa-miR-6778-5p,
hsa-miR-641, hsa-miR-7703, hsa-miR-627-5p, hsa-miR-6852-5p, hsa-miR-4454, hsa-let-7g-3p, hsa-miR-4441, hsa-miR-3173-3p, hsa-miR-4708-3p, hsa-miR-548an, hsa-miR-6804-5p, hsa-miR-6859-5p, hsa-miR-6818-5p, hsa-miR-6851-5p, hsa-miR-302c-3p, hsa-let-7a-2-3p, hsa-miR-6745, hsa-miR-6503-3p, hsa-miR-106a-3p, hsa-miR-1264, hsa-miR-302b-3p, hsa-miR-188-5p, hsa-miR-616-5p, hsa-miR-8084, hsa-miR-548bb-5p,
hsa-miR-412-3p, hsa-miR-200a-5p, hsa-miR-1-5p, hsa-miR-3622a-3p, hsa-miR-675-5p, hsa-miR-5693, hsa-miR-3074-5p, hsa-miR-27a-3p, hsa-miR-4738-3p, hsa-miR-2276-3p, hsa-miR-3145-5p, hsa-miR-196b-5p, hsa-miR-3150b-3p, hsa-miR-4424, hsa-miR-1206, hsa-miR-6794-3p, hsa-miR-374a-3p, hsa-miR-4301, hsa-miR-3938, hsa-miR-3681-3p, hsa-miR-4753-5p, hsa-miR-145-5p, hsa-miR-544a, hsa-miR-30e-5p, hsa-miR-548j-5p,
hsa-miR-500b-3p, hsa-miR-548ar-5p, hsa-miR-6752-5p, hsa-miR-485-5p, hsa-miR-519a-3p, hsa-miR-6888-5p, hsa-miR-660-3p, hsa-miR-7973, hsa-miR-4270, hsa-miR-488-3p, hsa-miR-302d-3p, hsa-miR-509-5p, hsa-miR-548ad-5p, hsa-miR-4746-3p, hsa-miR-633, hsa-miR-128-3p, hsa-miR-3117-3p, hsa-miR-107, hsa-miR-133b, hsa-miR-7110-3p, hsa-miR-548ae-5p, hsa-miR-4272, hsa-miR-4423-3p, hsa-miR-548au-5p, hsa-miR-548aa,
hsa-miR-548y, hsa-miR-517-5p, hsa-miR-205-5p, hsa-miR-3185, hsa-miR-101-5p, hsa-miR-1184, hsa-miR-4660, hsa-miR-4330, hsa-let-7d-5p, hsa-miR-593-5p, hsa-miR-371b-5p, hsa-miR-4464, hsa-miR-203b-3p, hsa-miR-3606-3p, hsa-miR-6827-5p, hsa-miR-548t-3p, hsa-miR-199a-3p
